sulfate binding
Pseudomonas aeruginosa PAO1, Gene Ontology annotations

Binding to sulfate, SO4(2-), a negatively charged small molecule.

Identifier: GO:0043199
Parent terms: is a anion binding; is a sulfur compound binding
Aspect: molecular function
Evidence codes: IBA biological aspect of ancestor

Genes annotated directly (2):
- cysP (sulfate ABC transporter substrate-binding protein): enables, IBA
- sbp (sulfate-binding protein): enables, IBA
